GO term: locomotory behavior
Species: Canis lupus familiaris
Database: Gene Ontology annotations
Description: The specific movement from place to place of an organism in response to external or internal stimuli. Locomotion of a whole organism in a manner dependent upon some combination of that organism's internal state and external conditions.
Identifier: GO:0007626
Synonyms: behavior via locomotion; locomotion in response to stimulus; locomotory behavioral response to stimulus; locomotory behaviour; locomotory behavioural response to stimulus
Parent terms: is a behavior
Child terms with annotated genes: adult locomotory behavior (14); locomotory exploration behavior (6); swimming behavior (1); locomotor rhythm (6); walking behavior (2)
Aspect: biological process
Evidence codes: IBA biological aspect of ancestor; IEA electronic annotation

Genes annotated directly (2):
- PPP1R1B (protein phosphatase 1 regulatory inhibitor subunit 1B): involved in, IBA
- QRFP (pyroglutamylated RFamide peptide): involved in, IBA; IEA

Genes annotated directly: involved in, IEA (6):
- HTR2C (5-hydroxytryptamine receptor 2C)
- GRM6 (glutamate metabotropic receptor 6)
- GRM1 (glutamate metabotropic receptor 1)
- DRD2 (dopamine receptor D2)
- SLC1A1 (solute carrier family 1 member 1)
- TMBIM4 (transmembrane BAX inhibitor motif containing 4)

Further genes annotated to more specific terms (26):
- NLGN2 (neuroligin 2)
- BTBD9 (BTB domain containing 9)
- SEZ6L (seizure related 6 homolog like)
- APOE (apolipoprotein E)
- EGR1 (early growth response 1)
- ID2 (inhibitor of DNA binding 2)
- OTOP1 (otopetrin 1)
- PLN (phospholamban)
- CRBN (cereblon)
- LRRK2 (leucine rich repeat kinase 2)
- CIART (circadian associated repressor of transcription)
- DMRTA2 (DMRT like family A2)
- DMRTC2 (DMRT like family C2)
- MC3R (melanocortin 3 receptor)
- DMRT1 (doublesex and mab-3 related transcription factor 1)
- SEZ6 (seizure related 6 homolog)
- DMRT3 (doublesex and mab-3 related transcription factor 3)
- DMRT2 (doublesex and mab-3 related transcription factor 2)
- KCNMA1 (potassium calcium-activated channel subfamily M alpha 1)
- DMRTA1 (DMRT like family A1)
- SEZ6L2 (seizure related 6 homolog like 2)
- DRD4 (dopamine receptor D4)
- EN1 (engrailed homeobox 1)
- ARRB2 (arrestin beta 2)
- DMRTB1 (DMRT like family B with proline rich C-terminal 1)
- SHANK3 (SH3 and multiple ankyrin repeat domains 3)
